Compound: beta-CYCLODEXTRIN
Species: Homo sapiens
Database: DSigDB
Evidence: PubChem bioassay activity

Targets (1):
- NR1H4 (nuclear receptor subfamily 1 group H member 4): Potency 24.6253 uM
